Organism: Mus musculus
Source: RegNetwork

Targets (57):
Adamts9, Akap9, Arid1b, Ccser1, Cdh9, Cecr2, Clcn2, Cmtm8, Cnbp, Crebrf, Cttnbp2, Cwc22, Dcun1d4, Eif2ak4, Fastkd3, Fhip1b, Gata3, Gcc2, Grk6, Gtf2b, Gucy1b1, Haus3, Hivep1, Hmgxb4, Hnrnpm,
Igfbp1, Kif23, Lrp1b, Lrrc42, Mat2b, Mbd2, Mfsd2a, Mkrn3, Naa20, Nog, Npy6r, Pcf11, Pdcd10, Pde3a, Pde4dip, Phrf1, Prkag2, Rcn2, Rev1, Rfx3, Rnf220, Satb2, Schip1, Set, Slc30a1,
Snx1, Snx16, Sorcs1, Taok1, Tnp1, Ubap2l, Xkr6

Regulator: mmu-miR-467e-3p
